Abnormal Sensory Capabilities/Reflexes/Nociception MP:0002067
Mus musculus, Enrichr library MGI Mammalian Phenotype Level 4 2024

Set type: genes associated with a phenotype
Resource: http://www.informatics.jax.org/

Genes (28):
- Abhd13 (abhydrolase domain containing 13)
- Alg6 (ALG6 alpha-1,3-glucosyltransferase)
- Atp6v0a4 (ATPase, H+ transporting, lysosomal V0 subunit A4)
- Bhlhe22 (basic helix-loop-helix family, member e22)
- C3ORF84
- Cacna1b (calcium channel, voltage-dependent, N type, alpha 1B subunit)
- Cacna1e (calcium channel, voltage-dependent, R type, alpha 1E subunit)
- Cgnl1 (cingulin-like 1)
- Clcn1 (chloride channel, voltage-sensitive 1)
- Cp (ceruloplasmin)
- Ehmt1 (euchromatic histone methyltransferase 1)
- Flt1 (FMS-like tyrosine kinase 1)
- Grid2 (glutamate receptor, ionotropic, delta 2)
- Islr2 (immunoglobulin superfamily containing leucine-rich repeat 2)
- Ndufs4 (NADH:ubiquinone oxidoreductase core subunit S4)
- Ngfr (nerve growth factor receptor (TNFR superfamily, member 16))
- Nos2 (nitric oxide synthase 2, inducible)
- Nr2e1 (nuclear receptor subfamily 2, group E, member 1)
- Ntf3 (neurotrophin 3)
- Pah (phenylalanine hydroxylase)
- Pcdh9 (protocadherin 9)
- Pink1 (PTEN induced putative kinase 1)
- Plcb2 (phospholipase C, beta 2)
- Serpine2 (serine (or cysteine) peptidase inhibitor, clade E, member 2)
- Sox2 (SRY (sex determining region Y)-box 2)
- Tenm3 (teneurin transmembrane protein 3)
- Trpv4 (transient receptor potential cation channel, subfamily V, member 4)
- Vegfb (vascular endothelial growth factor B)
